Organism: Saccharomyces cerevisiae S288C
Source: Alliance of Genome Resources disease annotations
Evidence codes: IEA electronic annotation

Associated genes (1):
- AAH1 (adenine deaminase): marker via orthology, IEA based on ADA (Hsa)

Further genes annotated to more specific terms (6):
- CYC8 (transcription regulator CYC8)
- HMX1 (Hmx1p)
- LST7 (Lst7p)
- MLH1 (mismatch repair ATPase MLH1)
- MUP1 (Mup1p)
- SET2 (histone methyltransferase SET2)

Disease: pleural disease
A thoracic disease which may involve inflammation of pleura, collection of air within the pleural cavity, abnormal collection of pleural fluid, abnormal growths on the pleura (pleural tumor) and pleural plaques. The main causes of pleural diseases including pleural effusions are congestive heart failure, malignancy, parapneumonic infections and pulmonary embolism.
Identifier: DOID:1532
Synonyms: disorder of pleura; non-neoplastic pleural disease; pleural diseases
Parent terms: is a lower respiratory tract disease
Child terms with annotated genes: pleural tuberculosis (1); pneumothorax (2); Pleural Neoplasms (4)
